Organism: Gallus gallus
Source: miRDB v6.0
Method: targets predicted by MirTarget, scored from 50 to 100; a score above 80 is most likely real

Predicted targets, score 80 to 90 (5):
- PRKG1 (protein kinase, cGMP-dependent, type I)
- CYP39A1 (cytochrome P450 family 39 subfamily A member 1)
- DTNBP1 (dystrobrevin binding protein 1)
- HDAC9 (histone deacetylase 9)
- CBFB (core-binding factor beta subunit)

Predicted targets, score 90 to 100 (1):
RORB

Transcript models since retired from RefSeq, score 80 or more (1):
- XM_015278708

microRNA: gga-miR-12260-5p
